Organism: Homo sapiens
Source: TransmiR v3, ChIP-seq

Level 1: binding at a predicted promoter (6):
- hsa-mir-10396b
- hsa-mir-12136
- hsa-mir-4477a
- hsa-mir-5692a-2
- hsa-mir-6724-2
- hsa-mir-6724-4

Transcription factor: HMGA1 (high mobility group AT-hook 1)
